Phenotype: Abnormal localization of kidney
Species: Homo sapiens
Database: Human Phenotype Ontology gene annotations
Description: An abnormal site of the kidney.
Identifier: HP:0100542
Synonyms: Abnormal localisation of kidneys
Parent terms: is a Abnormal renal morphology
Child terms with annotated genes: Horseshoe kidney (155); Ectopic kidney (100); Nephroptosis (1)

Genes with this phenotype in their diseases (40):
- AKT3 (AKT serine/threonine kinase 3): Megalencephaly-polymicrogyria-postaxial polydactyly-hydrocephalus syndrome (ORPHA:83473, frequent)
- BRAF (B-Raf proto-oncogene, serine/threonine kinase): Noonan syndrome with multiple lentigines (ORPHA:500, occasional)
- BRCA1 (BRCA1 DNA repair associated): Fanconi anemia (ORPHA:84, occasional)
- BRCA2 (BRCA2 DNA repair associated): Fanconi anemia (ORPHA:84, occasional)
- BRIP1 (BRCA1 interacting DNA helicase 1): Fanconi anemia (ORPHA:84, occasional)
- CCND2 (cyclin D2): Megalencephaly-polymicrogyria-postaxial polydactyly-hydrocephalus syndrome (ORPHA:83473, frequent)
- DHCR7 (7-dehydrocholesterol reductase): Smith-Lemli-Opitz syndrome (ORPHA:818, occasional)
- ERCC4 (ERCC excision repair 4, endonuclease catalytic subunit): Fanconi anemia (ORPHA:84, occasional)
- FAAP100 (FA core complex associated protein 100): Fanconi anemia (ORPHA:84, occasional)
- FANCA (FA complementation group A): Fanconi anemia (ORPHA:84, occasional)
- FANCB (FA complementation group B): Fanconi anemia (ORPHA:84, occasional)
- FANCC (FA complementation group C): Fanconi anemia (ORPHA:84, occasional)
- FANCD2 (FA complementation group D2): Fanconi anemia (ORPHA:84, occasional)
- FANCE (FA complementation group E): Fanconi anemia (ORPHA:84, occasional)
- FANCF (FA complementation group F): Fanconi anemia (ORPHA:84, occasional)
- FANCG (FA complementation group G): Fanconi anemia (ORPHA:84, occasional)
- FANCI (FA complementation group I): Fanconi anemia (ORPHA:84, occasional)
- FANCL (FA complementation group L): Fanconi anemia (ORPHA:84, occasional)
- FANCM (FA complementation group M): Fanconi anemia (ORPHA:84, occasional)
- KDM6A (lysine demethylase 6A): Kabuki syndrome (ORPHA:2322, occasional)
- KMT2D (lysine methyltransferase 2D): Kabuki syndrome (ORPHA:2322, occasional)
- MAD2L2 (mitotic arrest deficient 2 like 2): Fanconi anemia (ORPHA:84, occasional)
- MCTP2 (multiple C2 and transmembrane domain containing 2): Distal deletion 15q syndrome (ORPHA:1596, occasional)
- PALB2 (partner and localizer of BRCA2): Fanconi anemia (ORPHA:84, occasional)
- PIK3R2 (phosphoinositide-3-kinase regulatory subunit 2): Megalencephaly-polymicrogyria-postaxial polydactyly-hydrocephalus syndrome (ORPHA:83473, frequent)
- PTPN11 (protein tyrosine phosphatase non-receptor type 11): Noonan syndrome with multiple lentigines (ORPHA:500, occasional)
- RAB18 (RAB18, member RAS oncogene family): Micro syndrome (ORPHA:2510, occasional)
- RAB3GAP1 (RAB3 GTPase activating protein catalytic subunit 1): Micro syndrome (ORPHA:2510, occasional)
- RAB3GAP2 (RAB3 GTPase activating non-catalytic protein subunit 2): Micro syndrome (ORPHA:2510, occasional)
- RAD51 (RAD51 recombinase): Fanconi anemia (ORPHA:84, occasional)
- RAD51C (RAD51 paralog C): Fanconi anemia (ORPHA:84, occasional)
- RAF1 (Raf-1 proto-oncogene, serine/threonine kinase): Noonan syndrome with multiple lentigines (ORPHA:500, occasional)
- RAI1 (retinoic acid induced 1): Smith-Magenis syndrome (ORPHA:819, occasional)
- RECQL4 (RecQ like helicase 4): Baller-Gerold syndrome (ORPHA:1225, occasional)
- RFWD3 (ring finger and WD repeat domain 3): Fanconi anemia (ORPHA:84, occasional)
- SLX4 (SLX4 structure-specific endonuclease subunit): Fanconi anemia (ORPHA:84, occasional)
- TBC1D20 (TBC1 domain family member 20): Micro syndrome (ORPHA:2510, occasional)
- TBX22 (T-box transcription factor 22): Abruzzo-Erickson syndrome (ORPHA:921, occasional)
- UBE2T (ubiquitin conjugating enzyme E2 T): Fanconi anemia (ORPHA:84, occasional)
- XRCC2 (X-ray repair cross complementing 2): Fanconi anemia (ORPHA:84, occasional)

Further genes annotated to more specific terms (206):
ADA2, ADAMTS3, AFF3, AFF4, APC, ARID1A, ARID1B, ARID2, ARL6, BAZ1B, BBIP1, BBS1, BBS10, BBS12, BBS2, BBS4, BBS5, BBS7, BBS9, BICRA, BMPER, BUD23, CAPN15, CC2D2A, CCBE1,
CCNQ, CD96, CDC42BPB, CEP19, CEP290, CFAP418, CHD7, CHN1, CHST14, CHUK, CIROZ, CLIP2, COLEC10, COLEC11, CTR9, CTU2, CWC27, DACT1, DDB1, DDX59, DDX6, DIS3L2, DKC1, DNA2, DNAJC30,
DPF2, DSE, DSTYK, DYNC2LI1, DYRK1A, EBF3, EBP, EIF4H, ELN, ESCO2, EXTL3, FAT4, FBXO22, FGFR1, FGFR2, FKBP6, FRYL, FUZ, GATA1, GDF3, GDF6, GLI3, GNB2, GPC3, GRB10,
GREB1L, GTF2I, GTF2IRD1, GTF2IRD2, H19, HEATR3, HMGA2, HNF1B, HNRNPH1, HNRNPU, HOXD13, HRAS, IFT172, IFT27, IFT74, JAM3, KAT5, KNSTRN, KRAS, LEMD3, LIMK1, LRP4, LZTFL1, MAFB, MAP3K7,
MCM5, MED16, MEOX1, METTL27, MKKS, MKS1, MLXIPL, MNX1, MRPS34, MYCN, NCF1, NIPBL, NPHP1, NRAS, NRIP1, PAN2, PAX2, PBX1, PIK3CD, POR, PORCN, POU6F2, PSMD12, PUF60, RAP1GDS1,
RBBP8, RBM10, RBM8A, REST, RFC2, RIPK4, RPL11, RPL15, RPL18, RPL26, RPL27, RPL31, RPL35, RPL35A, RPL5, RPL8, RPL9, RPS10, RPS15A, RPS17, RPS19, RPS20, RPS24, RPS26, RPS27,
RPS28, RPS29, RPS7, RTTN, SALL1, SALL4, SC5D, SCAPER, SCLT1, SDCCAG8, SEMA3E, SF3B2, SMARCA4, SMARCB1, SMARCC2, SMARCD1, SMARCE1, SMOC1, SMS, SNRPB, SON, SOX11, SOX4, SPECC1L, SRY,
SSR4, STAG1, STRA6, STX1A, TBL2, TCTN3, THOC6, TM2D3, TMEM270, TRIM28, TRIM32, TRIP13, TSR2, TTC8, UBA2, UBE2A, USP9X, VANGL1, VPS37D, WAC, WDPCP, WNT4, WNT7B, WT1, XRCC4,
ZEB2, ZFX, ZIC3, ZMYM2, ZMYM3, ZRSR2
